Gout
Homo sapiens, Human Phenotype Ontology gene annotations

Recurrent attacks of acute inflammatory arthritis of a joint or set of joints caused by elevated levels of uric acid in the blood which crystallize and are deposited in joints, tendons, and surrounding tissues.

Identifier: HP:0001997
Synonyms: Gouty arthritis
Parent terms: is a Arthritis
Child terms with annotated genes: Podagra (1)

Genes with this phenotype in their diseases (22):
- ADRA2A (adrenoceptor alpha 2A): lipodystrophy, familial partial, type 8 (OMIM:620679, 1/3)
- ANK1 (ankyrin 1): Hereditary spherocytosis (ORPHA:822, very rare)
- APOA4 (apolipoprotein A4): autosomal dominant tubulointerstitial kidney disease 6 (OMIM:621106, 1/1)
- APOE (apolipoprotein E): Dysbetalipoproteinemia (ORPHA:412, occasional)
- CLCNKB (chloride voltage-gated channel Kb): Gitelman syndrome (ORPHA:358, very rare)
- DNAJB11 (DnaJ heat shock protein family (Hsp40) member B11): polycystic kidney disease 6 with or without polycystic liver disease (OMIM:618061, 2/23)
- EPB42 (erythrocyte membrane protein band 4.2): Hereditary spherocytosis (ORPHA:822, very rare)
- G6PC1 (glucose-6-phosphatase catalytic subunit 1): glycogen storage disease due to glucose-6-phosphatase deficiency type IA (OMIM:232200)
- HNF1B (HNF1 homeobox B): renal cysts and diabetes syndrome (OMIM:137920, frequent)
- HPRT1 (hypoxanthine phosphoribosyltransferase 1): Lesch-Nyhan syndrome (ORPHA:510, very frequent); Hypoxanthine guanine phosphoribosyltransferase partial deficiency (ORPHA:79233, occasional)
- LRP6 (LDL receptor related protein 6): coronary artery disease, autosomal dominant 2 (OMIM:610947)
- MUC1 (mucin 1, cell surface associated): tubulointerstitial kidney disease, autosomal dominant, 2 (OMIM:174000)
- PFKM (phosphofructokinase, muscle): glycogen storage disease VII (OMIM:232800)
- PRPS1 (phosphoribosyl pyrophosphate synthetase 1): phosphoribosylpyrophosphate synthetase superactivity (OMIM:300661); Severe phosphoribosylpyrophosphate synthetase superactivity (ORPHA:411543, very frequent)
- SEC61A1 (SEC61 translocon subunit alpha 1): hyperuricemic nephropathy, familial juvenile type 4 (OMIM:617056, 2/6)
- SLC12A3 (solute carrier family 12 member 3): Gitelman syndrome (ORPHA:358, very rare)
- SLC17A3 (solute carrier family 17 member 3): uric acid concentration, serum, quantitative trait locus 4 (OMIM:612671, 2/2)
- SLC37A4 (solute carrier family 37 member 4): glycogen storage disease Ib (OMIM:232220); glycogen storage disease Ib (OMIM:232240); Glycogen storage disease due to glucose-6-phosphatase deficiency type Ib (ORPHA:79259, very rare)
- SLC4A1 (solute carrier family 4 member 1 (Diego blood group)): Hereditary spherocytosis (ORPHA:822, very rare)
- SPTA1 (spectrin alpha, erythrocytic 1): Hereditary spherocytosis (ORPHA:822, very rare)
- SPTB (spectrin beta, erythrocytic): Hereditary spherocytosis (ORPHA:822, very rare)
- UMOD (uromodulin): familial juvenile hyperuricemic nephropathy type 1 (OMIM:162000, 36/85)
